post-traumatic stress disorder
Saccharomyces cerevisiae S288C, Alliance of Genome Resources disease annotations

An anxiety disorder which results from a traumatic experience that results in psychological trauma.

Identifier: DOID:2055
Synonyms: acute post traumatic stress disorder; chronic post traumatic stress disorder; delayed onset post traumatic stress disorder; post-traumatic neuroses; posttraumatic neuroses; posttraumatic stress disorder
Parent terms: is a anxiety disorder; is a acute stress disorder
Evidence codes: IEA electronic annotation

Associated genes (4):
- PDI1 (protein disulfide isomerase PDI1): marker via orthology, IEA based on Pdia3 (Rno)
- KAR2 (Hsp70 family ATPase KAR2): marker via orthology, IEA based on Hspa5 (Rno)
- ERG2 (C-8 sterol isomerase ERG2): implicated via orthology, IEA based on Sigmar1 (Rno)
- EUG1 (protein disulfide isomerase EUG1): marker via orthology, IEA based on Pdia3 (Rno)
